small protein activating enzyme binding
Mus musculus, Gene Ontology annotations

Binding to a small protein activating enzyme, such as ubiquitin-activating enzyme.

Identifier: GO:0044388
Parent terms: is a enzyme binding
Aspect: molecular function
Evidence codes: IEA electronic annotation; ISO sequence orthology

Genes annotated directly (1):
- Sumo1 (small ubiquitin-like modifier 1): enables, ISO

Genes annotated directly: enables, IEA; ISO (4):
Park7 Sae1 Uba2 Ube2i
